Gene list: Alkhumra hemorrhagic fever virus core protein C
Species: Homo sapiens
Database: Enrichr library Virus-Host PPI P-HIPSTer 2020
Set type: human proteins that interact, or are predicted to interact, with a virus or viral protein
Resource: http://phipster.org/

Genes (38):
PXN CBL YWHAQ YWHAE HSPA8 EZR CTNNB1 YWHAZ GSK3B CREB3L1 BRCA1 CUL1 CSNK2A1 RPL13 VARS1 TNNI1 CALM1 YWHAH CNGA3 YWHAG BAG3 MSN HSPA4 CDK2 ARHGEF4
HSPA5 PIK3R1 CLTC APP ZNF263 STAT3 EGFR ESR1 PSMD1 SFN TRIM28 YWHAB NCOR1
